# GOBP_LONG_CHAIN_FATTY_ACID_CATABOLIC_PROCESS

Organism: Homo sapiens
Source: MSigDB 2026.2.Hs, GO biological process

long-chain fatty acid catabolic process

Members (8):
ABCD1 ACADL ADTRP AIG1 CYP4A11 CYP4F12 CYP4F2 CYP4F3

Exact source: GO:0042758
